GO term: catalytic activity, acting on a tRNA
Species: Schizosaccharomyces pombe
Database: Gene Ontology annotations
Description: Catalytic activity that acts to modify a tRNA.
Identifier: GO:0140101
Parent terms: is a catalytic activity, acting on RNA
Child terms with annotated genes: tRNA 2'-phosphotransferase activity (1); aminoacyl-tRNA deacylase activity (9); peptidyl-tRNA hydrolase activity (4); arginyl-tRNA--protein transferase activity (1); methionyl-tRNA formyltransferase activity (1); tRNA-specific ribonuclease activity (14); aminoacyl-tRNA ligase activity (35); tRNA methyltransferase activity (20); tRNA guanylyltransferase activity (1); tRNA-specific adenosine deaminase activity (2); tRNA-guanosine(34) queuine transglycosylase activity (2); tRNA dihydrouridine synthase activity (4); tRNA(Ile)-lysidine synthase activity (1); tRNA adenosine(64)-2'-O-ribosylphosphate transferase activity (1); glutaminyl-tRNA synthase (glutamine-hydrolyzing) activity (3); tRNA cytidine N4-acetyltransferase activity (1); tRNA dimethylallyltransferase activity (1); CC tRNA cytidylyltransferase activity (1); ATP:3'-cytidine-cytidine-tRNA adenylyltransferase activity (1); tRNA threonylcarbamoyladenosine dehydratase activity (1); tRNA N(6)-L-threonylcarbamoyladenine synthase activity (2); tRNA-4-demethylwyosine synthase activity (1); tRNA 4-demethylwyosine alpha-amino-alpha-carboxypropyltransferase activity (1); tRNA-uridine 2-sulfurtransferase activity (3); tRNA pseudouridine synthase activity (7); tRNA uridine(34) acetyltransferase activity (1); tRNA 5-taurinomethyluridine synthase activity (1); tRNA demethylase activity (1)
Aspect: molecular function
Evidence codes: IEA electronic annotation

Genes annotated directly: enables, IEA (4):
- cca2 (ATP/CTP tRNA nucleotidyltransferase)
- prs1 (proline--tRNA (Pro) ligase Prs1)
- pus2 (tRNA pseudouridine synthase Pus2)
- pus1 (tRNA/U2 snRNA pseudouridine synthase Lsp1)

Further genes annotated to more specific terms (108):
abh1, ala1, ate1, cca1, ctu1, ctu2, dar2, deg1, dia4, drs1, dtd1, dus1, dus2, dus3, dus4, elp3, fmt1, frs1, frs2, grs1, gta1, gta2, gta3, gus1, hrs1,
ips1, irs1, ism1, kae1, krs1, lrs1, mrs1, mse1, msf1, msk1, msm1, msw1, nat10, nrs1, pgp1, pmt1, pop100, pop23, pop4, pop5, pop7, pop8, ppm2, pth1, pth2,
pth3, pth4, pus3, pus4, pus7, pus9, qrs1, qtr1, qtr2, rar1, rit1, rpp1, rpp40, rpr2, sen2, sen34, sen54, slm3, slm5, SPOM_SPAC24C9.09, SPOM_SPAC29E6.06C, SPOM_SPAC4G8.09, SPOM_SPBC24C6.03, SPOM_SPCC576.06C, srs1,
tad1, tad2, tcd1, thg1, til1, tit1, tpt1, trm1, trm10, trm11, trm12, trm13, trm140, trm141, trm2, trm401, trm402, trm44, trm5, trm6, trm61, trm7, trm8, trm9, trs1,
trz1, trz2, tyw1, tyw3, vrs1, vrs2, wrs1, yrs1
